# TG(16:0/22:4(7Z,10Z,13Z,16Z)/22:1(13Z))

Organism: Homo sapiens
Source: Harmonizome dataset HMDB Metabolites of Enzymes
Set type: metabolite
Association: protein-metabolite associations by manual literature curation
Measurement: association by literature curation

Genes (34):
- PLB1 (phospholipase B1)
- APOA4 (apolipoprotein A4)
- APOC3 (apolipoprotein C3)
- PNLIPRP2 (pancreatic lipase related protein 2 (gene/pseudogene))
- MGLL (monoglyceride lipase)
- PNPLA3 (patatin like domain 3, 1-acylglycerol-3-phosphate O-acyltransferase)
- P4HB (prolyl 4-hydroxylase subunit beta)
- LIPA (lipase A, lysosomal acid type)
- CETP (cholesteryl ester transfer protein)
- LIPC (lipase C, hepatic type)
- MOGAT1 (monoacylglycerol O-acyltransferase 1)
- DGAT2 (diacylglycerol O-acyltransferase 2)
- LIPF (lipase F, gastric type)
- LIPG (lipase G, endothelial type)
- CPT1A (carnitine palmitoyltransferase 1A)
- MOGAT3 (monoacylglycerol O-acyltransferase 3)
- APOA1 (apolipoprotein A1)
- APOA5 (apolipoprotein A5)
- MTTP (microsomal triglyceride transfer protein)
- PNPLA4 (patatin like domain 4, phospholipase and triacylglycerol lipase)
- DGAT1 (diacylglycerol O-acyltransferase 1)
- CES1 (carboxylesterase 1)
- LIPE (lipase E, hormone sensitive type)
- CD36 (CD36 molecule (CD36 blood group))
- CPT2 (carnitine palmitoyltransferase 2)
- SLC27A1 (solute carrier family 27 member 1)
- APOB (apolipoprotein B)
- LPL (lipoprotein lipase)
- CEL (carboxyl ester lipase)
- CPT1B (carnitine palmitoyltransferase 1B)
- APOE (apolipoprotein E)
- PNLIPRP1 (pancreatic lipase related protein 1)
- MOGAT2 (monoacylglycerol O-acyltransferase 2)
- PNLIP (pancreatic lipase)

Link: http://www.hmdb.ca/metabolites/HMDB44428
